very-low-density lipoprotein particle
Rattus norvegicus, Gene Ontology annotations

A triglyceride-rich lipoprotein particle that is typically composed of APOB100, APOE and APOCs and has a density of about 1.006 g/ml and a diameter of between 20-80 nm. It is found in blood and transports endogenous products (newly synthesized cholesterol and triglycerides) from the liver.

Identifier: GO:0034361
Synonyms: very-low-density lipoprotein complex; VLDL complex; VLDL particle
Parent terms: is a triglyceride-rich plasma lipoprotein particle
Aspect: cellular component
Evidence codes: IBA biological aspect of ancestor; IDA direct assay; IEA electronic annotation; ISO sequence orthology

Genes annotated directly (4):
- Apoa4 (apolipoprotein A4): part of, IBA; IEA; ISO
- Apoc1 (apolipoprotein C1): part of, IDA PMID:16282639; IBA; ISO
- Apoe (apolipoprotein E): part of, IDA PMID:9211985; IBA; ISO
- Apob (apolipoprotein B): part of, IDA PMID:12091487; IDA PMID:17500069; IBA; ISO

Genes annotated directly: part of, ISO (5):
- Apoa2 (apolipoprotein A2)
- Apoh (apolipoprotein H)
- App (amyloid beta precursor protein)
- Pcyox1 (prenylcysteine oxidase 1)
- Selenos (selenoprotein S)

Genes annotated directly: part of, IBA; ISO (6):
Apoa1, Apoa5, Apoc2, Apoc3, Apoc4, Apom
